microRNA set: SPATA17
Species: Homo sapiens
Database: miEAA, miRTarBase mature

microRNAs (1):
hsa-miR-6818-3p
